# Neurotoxicity Syndromes

Organism: Homo sapiens
Source: DisGeNET, curated associations
Class: Injury or Poisoning

Associated genes (29):
- ADCYAP1 (adenylate cyclase activating polypeptide 1): score 0.30; CTD; 1 papers
- ADD3 (adducin 3): score 0.30; CTD; 1 papers
- ADRA1B (adrenoceptor alpha 1B): score 0.30; CTD; 1 papers
- ALOX5AP (arachidonate 5-lipoxygenase activating protein): score 0.30; CTD; 1 papers
- BCHE (butyrylcholinesterase): score 0.30; CTD; 1 papers
- BCL2L1 (BCL2 like 1): score 0.30; CTD; 1 papers
- CASP3 (caspase 3): score 0.30; CTD; 1 papers
- CCK (cholecystokinin): score 0.30; CTD; 1 papers
- CD3D (CD3 delta subunit of T-cell receptor complex): score 0.30; CTD; 1 papers
- CYP3A5 (cytochrome P450 family 3 subfamily A member 5): score 0.30; CTD; 1 papers
- NQO1 (NAD(P)H quinone dehydrogenase 1): score 0.30; CTD; 1 papers
- FOS (Fos proto-oncogene, AP-1 transcription factor subunit): score 0.30; CTD; 1 papers
- MTOR (mechanistic target of rapamycin kinase): score 0.30; CTD; 1 papers
- GABRR2 (gamma-aminobutyric acid type A receptor subunit rho2): score 0.30; CTD; 1 papers
- NFE2L2 (NFE2 like bZIP transcription factor 2): score 0.30; CTD; 1 papers
- P2RX1 (purinergic receptor P2X 1): score 0.30; CTD; 1 papers
- ABCB1 (ATP binding cassette subfamily B member 1): score 0.30; CTD; 1 papers
- PLAT (plasminogen activator, tissue type): score 0.30; CTD; 1 papers
- PON1 (paraoxonase 1): score 0.30; CTD; 1 papers
- PRKCD (protein kinase C delta): score 0.30; CTD; 1 papers
- RNASE6 (ribonuclease A family member 6): score 0.30; CTD; 1 papers
- SRSF5 (serine and arginine rich splicing factor 5): score 0.30; CTD; 1 papers
- ST8SIA1 (ST8 alpha-N-acetyl-neuraminide alpha-2,8-sialyltransferase 1): score 0.30; CTD; 1 papers
- TGM1 (transglutaminase 1): score 0.30; CTD; 1 papers
- TIMP3 (TIMP metallopeptidase inhibitor 3): score 0.30; CTD; 1 papers
- PTGES3 (prostaglandin E synthase 3): score 0.30; CTD; 1 papers
- LAT (linker for activation of T cells): score 0.30; CTD; 1 papers
- EGLN1 (egl-9 family hypoxia inducible factor 1): score 0.30; CTD; 1 papers
- CRISPLD2 (cysteine rich secretory protein LCCL domain containing 2): score 0.30; CTD; 1 papers

UMLS: C0235032
